Confusional Migraine
Homo sapiens, Enrichr library GeDiPNet 2023

Set type: genes associated with a disease
Resource: http://gedipnet.bicnirrh.res.in/

Genes (9):
- TGFBR2 (transforming growth factor beta receptor 2)
- PRDM16 (PR/SET domain 16)
- FHL5 (four and a half LIM domains 5)
- ESR1 (estrogen receptor 1)
- CALCA (calcitonin related polypeptide alpha)
- HTR2A (5-hydroxytryptamine receptor 2A)
- SUGCT (succinyl-CoA:glutarate-CoA transferase)
- TRPM8 (transient receptor potential cation channel subfamily M member 8)
- LRP1 (LDL receptor related protein 1)
